# mucopolysaccharidosis I

Organism: Xenopus tropicalis
Source: Alliance of Genome Resources disease annotations
Evidence codes: IEA electronic annotation

A mucopolysaccharidosis characterized by a deficiency of the lysosomal enzyme alpha-L-iduronidase.

Associated genes (1):
- idua (alpha-L-iduronidase): marker via orthology, IEA based on IDUA (Hsa) | implicated via orthology, IEA based on IDUA (Hsa), Idua (Dme), Idua (Mmu)

Identifier: DOID:12802
Synonyms: alpha‑L‑iduronidase deficiency; Hurler Scheie Syndrome; IDUA-RELATED CONDITION; iduronidase deficiency disease; Lipochondrodystrophies; Lipochondrodystrophy
Parent terms: is a mucopolysaccharidosis
Child terms with annotated genes: Scheie syndrome (1); mucopolysaccharidosis Ih/s (1); mucopolysaccharidosis Ih (1)
